# growth plate cartilage chondrocyte proliferation

Organism: Mus musculus
Source: miEAA, miRPathDB GO Biological process mature

microRNAs (2):
mmu-miR-133a-3p, mmu-miR-133b-3p
